# RADAR pathway

Organism: Aspergillus nidulans FGSC A4
Source: Gene Ontology annotations
Aspect: biological process
Evidence codes: IEA electronic annotation

A quality control pathway that degrades peroxisomal matrix protein receptors when the recycling machinery is blocked. When recycling to the cytosol fails, cargo-free receptors accumulate at the peroxisomal membrane, where they are polyubiquitinated and subsequently degraded by the ubiquitin-proteasome system (UPS).

Genes annotated directly (2):
- ANIA_07047 (protein-degrading AAA family ATPase MSP1): involved in, IEA
- npl4 (nuclear protein localization protein 4): involved in, IEA

Identifier: GO:0170074
Synonyms: Receptor Accumulation and Degradation in the Absence of Recycling
Parent terms: is a proteasome-mediated ubiquitin-dependent protein catabolic process
